# PMC6717912 F1

Organism: Homo sapiens
Source: Enrichr library PFOCR Pathways 2023
Set type: genes read from a pathway figure of a published paper
Resource: https://pfocr.wikipathways.org/

Genes (9):
- CXCL10 (C-X-C motif chemokine ligand 10)
- ICAM1 (intercellular adhesion molecule 1)
- CXCL1 (C-X-C motif chemokine ligand 1)
- CCL5 (C-C motif chemokine ligand 5)
- CXCR3 (C-X-C motif chemokine receptor 3)
- CXCL2 (C-X-C motif chemokine ligand 2)
- CCR2 (C-C motif chemokine receptor 2)
- VCAM1 (vascular cell adhesion molecule 1)
- CXCL8 (C-X-C motif chemokine ligand 8)

Study: PMC6717912
